Organism: Xenopus tropicalis
Source: Alliance of Genome Resources disease annotations
Evidence codes: IEA electronic annotation

Associated genes (23):
- uqcrc1 (ubiquinol-cytochrome c reductase core protein 1): implicated via orthology, IEA based on UQCRC1 (Hsa)
- LOC100486839 (alcohol dehydrogenase 1): implicated via orthology, IEA based on ADH1C (Hsa)
- adh7 (alcohol dehydrogenase 7 (class IV), mu or sigma polypeptide): implicated via orthology, IEA based on ADH1C (Hsa)
- znf786 (zinc finger protein 816): implicated via orthology, IEA based on ZNF746 (Hsa)
- psap (prosaposin (variant Gaucher disease and variant metachromatic leukodystrophy)): implicated via orthology, IEA based on PSAP (Hsa)
- LOC100487777 (alcohol dehydrogenase 1): implicated via orthology, IEA based on ADH1C (Hsa)
- LOC100488099 (NADP-dependent alcohol dehydrogenase): implicated via orthology, IEA based on ADH1C (Hsa)
- eif4g1 (eukaryotic translation initiation factor 4 gamma, 1): implicated via orthology, IEA based on EIF4G1 (Hsa)
- mapt (microtubule associated protein tau): implicated via orthology, IEA based on MAPT (Hsa)
- adh6 (alcohol dehydrogenase 6 (class V)): implicated via orthology, IEA based on ADH1C (Hsa)
- adh1c (alcohol dehydrogenase 1C (class I), gamma polypeptide): implicated via orthology, IEA based on ADH1C (Hsa)
- LOC100490385 (glutathione S-transferase P 1): implicated via orthology, IEA based on GSTP1 (Hsa)
- atxn3 (ataxin 3): implicated via orthology, IEA based on ATXN3 (Hsa)
- LOC101730710 (glutathione S-transferase P 1): implicated via orthology, IEA based on GSTP1 (Hsa)
- mhc2-daa (major histocompatibility complex, class II, DA alpha): implicated via orthology, IEA based on HLA-DRA (Hsa)
- tbp (TATA-box binding protein): implicated via orthology, IEA based on TBP (Hsa)
- uchl1 (ubiquitin C-terminal hydrolase L1): implicated via orthology, IEA based on Uch (Dme)
- lrrk1 (leucine-rich repeat kinase 1): implicated via orthology, IEA based on Lrrk (Dme)
- atxn2 (ataxin 2): implicated via orthology, IEA based on ATXN2 (Hsa)
- adh1b (alcohol dehydrogenase 1B (class I), beta polypeptide): implicated via orthology, IEA based on ADH1C (Hsa)
- adh1a (alcohol dehydrogenase 1A (class I), alpha polypeptide): implicated via orthology, IEA based on ADH1C (Hsa)
- znf84l (zinc finger protein 84 like): implicated via orthology, IEA based on ZNF746 (Hsa)
- pmpcb (peptidase (mitochondrial processing) beta): implicated via orthology, IEA based on UQCR-C1 (Dme)

Further genes annotated to more specific terms (7):
chchd10 chchd2 faah2 lrrk2 vps35 pla2g6 snca

Disease: late onset Parkinson's disease
A Parkinson's disease characterized by onset of motor symptoms typically after 60 years of age.
Identifier: DOID:0060892
Synonyms: late onset Parkinson disease; late onset Parkinson disease, hereditary; PD
Parent terms: is a Parkinson's disease
Child terms with annotated genes: Parkinson's disease 1 (2); Parkinson's disease 8 (2); Parkinson's disease 4 (1); Parkinson's disease 17 (1); Parkinson's disease 14 (1); Parkinson's disease 22 (2)
